Organism: Danio rerio
Source: FishEnrichr library GO Biological Process GeneRIF Predicted zscore
Set type: genes predicted for the term from their co-expression with genes already linked to it

Genes (78):
itga5, pard6gb, net1, notch1b, heatr1, utp25, klf17, hamp, tfr2, epcam, nfkb1, heg1, slc16a1b, ajuba, ism1, gspt1l, lft1, myh9a, slc31a1, cxadr, dusp6, grhl3, plxnb2a.1, llgl2, erbb2,
grhl1, shbg, tpcn2, krt8, vclb, dlc, tie1, ephb4b, tnpo2a, mthfd1b, alcamb, lnx2b, cers2b, akap12b, prpf8, foxq1b, yap1, efnb2b, amotl2a, mttp, kdr, wnt5b, eng, slco1d1, foxa2,
cdh5, panx1a, akt2, foxa3, ybx1, ror2, csnk1da, rock2a, fgf24, npc1, nucleolin, ippk, vangl2, tjp3, ftr82, tmprss4a, ctnna1, agt, cdh1, arf1, fgf3, gata5, rab8a, trpv4, myo1cb,
gata6, kdrl, ctsba

Set: negative regulation of protein targeting to membrane (GO:0090315)
